Organism: Homo sapiens
Source: DSigDB
Evidence: approved drug, ChEMBL activity

Targets (3):
- ADRA2A (adrenoceptor alpha 2A)
- CYP2D6 (cytochrome P450 family 2 subfamily D member 6 (gene/pseudogene)): AC50 1122.02 nM; Potency 794.3 nM; AC50 794.33 nM
- CYP2C19 (cytochrome P450 family 2 subfamily C member 19): AC50 25118.9 nM

Compound: phentolamine
